Organism: Homo sapiens
Source: miEAA, miRTarBase mature

microRNAs (19):
- hsa-miR-1281
- hsa-miR-1304-3p
- hsa-miR-1343-3p
- hsa-miR-181b-2-3p
- hsa-miR-181b-3p
- hsa-miR-23a-5p
- hsa-miR-23b-5p
- hsa-miR-4420
- hsa-miR-4485-5p
- hsa-miR-498-5p
- hsa-miR-660-3p
- hsa-miR-6742-3p
- hsa-miR-6783-3p
- hsa-miR-6791-3p
- hsa-miR-6829-3p
- hsa-miR-6843-3p
- hsa-miR-6848-3p
- hsa-miR-6852-5p
- hsa-miR-939-3p

microRNA set: C1orf158
